Rhizobium rhizogenes K84: curated Gene Ontology annotations
Source: UniProt-GOA
Evidence codes: EXP inferred from experiment; IDA direct assay; ISS sequence or structural similarity

4-hydroxyproline epimerase activity (molecular function, GO:0047580)
- Arad_8151 (4-hydroxyproline 2-epimerase 2): enables, EXP PMID:24980702
- Arad_0731 (4-hydroxyproline 2-epimerase 1): enables, EXP PMID:24980702

acyl-L-homoserine-lactone lactonohydrolase activity (molecular function, GO:0102007)
- aiiB (N-acyl homoserine lactonase AiiB): enables, ISS

galactarate dehydratase activity (molecular function, GO:0008867)
- Arad_7740 (Mandelate racemase/muconate lactonizing enzyme C-terminal domain-containing protein): enables, IDA PMID:24926996

glycerol kinase activity (molecular function, GO:0004370)
- glpK (Glycerol kinase): enables, ISS

phosphatidyl-N-methylethanolamine N-methyltransferase activity (molecular function, GO:0000773)
- pmtA (Methyltransferase domain-containing protein): enables, IDA PMID:19181804

protein homodimerization activity (molecular function, GO:0042803)
- hemF (Oxygen-dependent coproporphyrinogen-III oxidase): enables, ISS

pterin deaminase activity (molecular function, GO:0050228)
- codAch2 (Pterin deaminase): enables, IDA PMID:23256477

sepiapterin deaminase activity (molecular function, GO:0050279)
- codAch2: enables, IDA PMID:23256477

transaldolase activity (molecular function, GO:0004801)
- tal (Transaldolase): enables, ISS

glycerol metabolic process (biological process, GO:0006071)
- glpK: involved in, ISS
